PMC7573235 F3
Homo sapiens, Enrichr library PFOCR Pathways 2023

Study: PMC7573235
Set type: genes read from a pathway figure of a published paper
Resource: https://pfocr.wikipathways.org/

Genes (9):
- PTEN (phosphatase and tensin homolog)
- ILK (integrin linked kinase)
- IGF1 (insulin like growth factor 1)
- DDX21 (DExD-box helicase 21)
- PIM2 (Pim-2 proto-oncogene, serine/threonine kinase)
- PLP2 (proteolipid protein 2)
- TRAF6 (TNF receptor associated factor 6)
- IRS1 (insulin receptor substrate 1)
- PIM1 (Pim-1 proto-oncogene, serine/threonine kinase)
